Set: Workplace rarely/never had diesel exhaust 22615 0
Species: Homo sapiens
Database: Enrichr library UK Biobank GWAS v1
Set type: genes mapped to variants associated with a trait
Resource: https://www.ukbiobank.ac.uk/tag/gwas/

Genes (138):
- ACAN (aggrecan)
- ADAMTSL3 (ADAMTS like 3)
- ADCY2 (adenylate cyclase 2)
- ADCY9 (adenylate cyclase 9)
- ANO2 (anoctamin 2)
- AP2B1 (adaptor related protein complex 2 subunit beta 1)
- ARHGAP12 (Rho GTPase activating protein 12)
- ARL4A (ARF like GTPase 4A)
- AUTS2 (activator of transcription and developmental regulator AUTS2)
- BOD1L1 (biorientation of chromosomes in cell division 1 like 1)
- BPI (bactericidal permeability increasing protein)
- C3orf52 (chromosome 3 open reading frame 52)
- C8orf48 (chromosome 8 open reading frame 48)
- CDH8 (cadherin 8)
- CDR1 (cerebellar degeneration related 1)
- CEP135 (centrosomal protein 135)
- CIROZ (ciliated left-right organizer protein containing ZP-N domains)
- CLN5 (CLN5 lysosomal BMP synthase)
- CMKLR1 (chemerin chemokine-like receptor 1)
- CNOT6 (CCR4-NOT transcription complex subunit 6)
- COBL (cordon-bleu WH2 repeat protein)
- CORO2B (coronin 2B)
- CPA3 (carboxypeptidase A3)
- CPO (carboxypeptidase O)
- CPS1 (carbamoyl-phosphate synthase 1)
- CPXCR1 (CPX chromosome region candidate 1)
- CRHR1 (corticotropin releasing hormone receptor 1)
- CRYBA4 (crystallin beta A4)
- DELEC1 (deleted in esophageal cancer 1)
- DNAI4 (dynein axonemal intermediate chain 4)
- DNAJC19 (DnaJ heat shock protein family (Hsp40) member C19)
- DNASE2B (deoxyribonuclease 2 beta)
- DPF3 (double PHD fingers 3)
- DPH6 (diphthamine biosynthesis 6)
- DUSP26 (dual specificity phosphatase 26)
- EBPL (EBP like)
- EIF3B (eukaryotic translation initiation factor 3 subunit B)
- EIF4G3 (eukaryotic translation initiation factor 4 gamma 3)
- ELAVL3 (ELAV like RNA binding protein 3)
- EPB41L4B (erythrocyte membrane protein band 4.1 like 4B)
- ETAA1 (ETAA1 activator of ATR kinase)
- FAM53A (family with sequence similarity 53 member A)
- FBP2 (fructose-bisphosphatase 2)
- FHIT (fragile histidine triad diadenosine triphosphatase)
- FKBP9 (FKBP prolyl isomerase 9)
- FLRT1 (fibronectin leucine rich transmembrane protein 1)
- GABARAPL2 (GABA type A receptor associated protein like 2)
- GABRB2 (gamma-aminobutyric acid type A receptor subunit beta2)
- GALNT13 (polypeptide N-acetylgalactosaminyltransferase 13)
- GALNT16 (polypeptide N-acetylgalactosaminyltransferase 16)
- GDI2 (GDP dissociation inhibitor 2)
- GPD2 (glycerol-3-phosphate dehydrogenase 2)
- GTSCR1 (Gilles de la Tourette syndrome chromosome region, candidate 1)
- GYG2 (glycogenin 2)
- HNRNPU (heterogeneous nuclear ribonucleoprotein U)
- KIF27 (kinesin family member 27)
- LAMA2 (laminin subunit alpha 2)
- LARP7 (La ribonucleoprotein 7, transcriptional regulator)
- LINC02912 (long independently transcribed non-coding RNA 2912)
- LMO4 (LIM domain only 4)
- LUZP2 (leucine zipper protein 2)
- M1AP (meiosis 1 associated protein)
- MARCHF5 (membrane associated ring-CH-type finger 5)
- MBOAT2 (membrane bound glycerophospholipid O-acyltransferase 2)
- MC5R (melanocortin 5 receptor)
- MEMO1 (mediator of cell motility 1)
- METTL15 (methyltransferase 15, mitochondrial 12S rRNA N4-cytidine)
- MYOM1 (myomesin 1)
- MYOM2 (myomesin 2)
- NAGK (N-acetylglucosamine kinase)
- NEBL (nebulette)
- NEK10 (NIMA related kinase 10)
- NRG4 (neuregulin 4)
- NTRK2 (neurotrophic receptor tyrosine kinase 2)
- NXPH4 (neurexophilin 4)
- OR13A1 (olfactory receptor family 13 subfamily A member 1)
- OR6C4 (olfactory receptor family 6 subfamily C member 4)
- OSR1 (odd-skipped related transcription factor 1)
- PADI4 (peptidyl arginine deiminase 4)
- PAPOLA (poly(A) polymerase alpha)
- PCDH7 (protocadherin 7)
- PJA2 (praja ring finger ubiquitin ligase 2)
- PLEKHA5 (pleckstrin homology domain containing A5)
- PLSCR1 (phospholipid scramblase 1)
- PLXNA4 (plexin A4)
- PODXL (podocalyxin like)
- POFUT3 (protein O-fucosyltransferase 3)
- PPM1L (protein phosphatase, Mg2+/Mn2+ dependent 1L)
- PTPRG (protein tyrosine phosphatase receptor type G)
- RDH10 (retinol dehydrogenase 10)
- RNF32-DT (RNF32 divergent transcript)
- RYR3 (ryanodine receptor 3)
- SDHAF3 (succinate dehydrogenase complex assembly factor 3)
- SEMA6A (semaphorin 6A)
- SERPINB4 (serpin family B member 4)
- SGCD (sarcoglycan delta)
- SH2D4B (SH2 domain containing 4B)
- SH3PXD2A (SH3 and PX domains 2A)
- SLC35F1 (solute carrier family 35 member F1)
- SLITRK2 (SLIT and NTRK like family member 2)
- SMAP2 (small ArfGAP2)
- SMG6 (SMG6 nonsense mediated mRNA decay factor)
- SNTG1 (syntrophin gamma 1)
- SNX16 (sorting nexin 16)
- SOX6 (SRY-box transcription factor 6)
- SPANXN1 (SPANX family member N1)
- SPDYE4 (speedy/RINGO cell cycle regulator family member E4)
- SST (somatostatin)
- SSX7 (SSX family member 7)
- STXBP6 (syntaxin binding protein 6)
- TAFA1 (TAFA chemokine like family member 1)
- TBL1XR1 (TBL1X/Y related 1)
- TENM2 (teneurin transmembrane protein 2)
- TEX11 (testis expressed 11)
- TGIF2LX (TGFB induced factor homeobox 2 like X-linked)
- TMEM117 (transmembrane protein 117)
- TMEM245 (transmembrane protein 245)
- TNKS2 (tankyrase 2)
- TPD52 (tumor protein D52)
- TPGS2 (tubulin polyglutamylase complex subunit 2)
- TRAM1L1 (translocation associated membrane protein 1 like 1)
- TRPA1 (transient receptor potential cation channel subfamily A member 1)
- TRPC4 (transient receptor potential cation channel subfamily C member 4)
- TSHZ2 (teashirt zinc finger homeobox 2)
- TST (thiosulfate sulfurtransferase)
- UNC5D (unc-5 netrin receptor D)
- WDR7 (WD repeat domain 7)
- WIPI2 (WD repeat domain, phosphoinositide interacting 2)
- WNT4 (Wnt family member 4)
- XYLT1 (xylosyltransferase 1)
- ZDHHC8 (zDHHC palmitoyltransferase 8)
- ZFHX4 (zinc finger homeobox 4)
- ZFR (zinc finger RNA binding protein)
- ZFYVE27 (zinc finger FYVE-type containing 27)
- ZIC4 (Zic family zinc finger 4)
- ZMAT4 (zinc finger matrin-type 4)
- ZNF804B (zinc finger protein 804B)
- ZSCAN2 (zinc finger and SCAN domain containing 2)
